Organism: Homo sapiens
Source: miEAA, miRTarBase mature

microRNAs (71):
- hsa-miR-1-3p
- hsa-miR-1247-3p
- hsa-miR-1248
- hsa-miR-148b-3p
- hsa-miR-1827
- hsa-miR-1910-3p
- hsa-miR-1915-3p
- hsa-miR-204-5p
- hsa-miR-211-5p
- hsa-miR-214-5p
- hsa-miR-219a-5p
- hsa-miR-219b-3p
- hsa-miR-2355-3p
- hsa-miR-302f
- hsa-miR-3123
- hsa-miR-3176
- hsa-miR-3190-5p
- hsa-miR-3612
- hsa-miR-3664-3p
- hsa-miR-3909
- hsa-miR-3919
- hsa-miR-3922-3p
- hsa-miR-3929
- hsa-miR-4287
- hsa-miR-4433a-3p
- hsa-miR-4455
- hsa-miR-4478
- hsa-miR-4635
- hsa-miR-4649-3p
- hsa-miR-4685-3p
- hsa-miR-4695-5p
- hsa-miR-4699-5p
- hsa-miR-4704-3p
- hsa-miR-4709-3p
- hsa-miR-4722-5p
- hsa-miR-4755-5p
- hsa-miR-4768-3p
- hsa-miR-4780
- hsa-miR-4782-3p
- hsa-miR-485-5p
- hsa-miR-5000-5p
- hsa-miR-5006-3p
- hsa-miR-5088-3p
- hsa-miR-510-5p
- hsa-miR-512-5p
- hsa-miR-5589-3p
- hsa-miR-5690
- hsa-miR-5692a
- hsa-miR-623
- hsa-miR-650
- hsa-miR-6511a-5p
- hsa-miR-6514-3p
- hsa-miR-665
- hsa-miR-6729-3p
- hsa-miR-6734-3p
- hsa-miR-6749-3p
- hsa-miR-676-3p
- hsa-miR-6764-5p
- hsa-miR-6766-3p
- hsa-miR-6780b-3p
- hsa-miR-6808-5p
- hsa-miR-6811-3p
- hsa-miR-6852-3p
- hsa-miR-6884-5p
- hsa-miR-6893-5p
- hsa-miR-7113-5p
- hsa-miR-7160-5p
- hsa-miR-7977
- hsa-miR-874-5p
- hsa-miR-891a-3p
- hsa-miR-940

microRNA set: LIPC
